Organism: Homo sapiens
Source: ChEA3 tissue library, urinary
Content: genes co-expressed with the factor in samples of this tissue

Co-expressed genes (300):
PEG3, ANKRD26P3, TRAV9-1, PF4, NPW, PPBP, PLAGL1, RSPO3, HMGB1P41, GP9, CTB-164L20.1, TCEAL4P1, S1PR3, LRRC4C, RPL17-C18orf32, GJA8, TCERG1L, CPB1, TSPO2, TCEAL7, MTND4P25, RP11-344N17.15, CHAT, MROH8, RP11-172C16.5,
BRD9P1, OR5BR1P, HAS2, AC007906.1, RP11-167P22.5, BTNL2, RP11-680H20.1, LRRC38, RPL19P13, TCEAL5, TVP23CP2, CTD-2014N11.2, PTN, SFR1P2, IFNA5, HMCN1, SGIP1, CTC-359D24.3, ITM2A, RP1-69E11.3, DIO3, CDH11, RP11-288G3.3, LY6G6F, CH17-64J14.4,
NPM1P30, OR51N1P, GFRA2, KRT19P3, ARID5B, MEIS1, MMP3, OR5K3, PCDHB12, LY6H, SYT1, ZMYM5, TXNL1, RBM22P12, KSR1, POMC, ELN, PTP4A1P3, CLEC11A, ZNF22, SETBP1, ADRA1D, COL27A1, RP11-268I9.1, ZSCAN5B,
WSB1, LRFN5, USP9YP28, AC104698.2, DLG2, RP11-151H2.1, HS3ST4, RP11-864G5.1, NPM1P13, RP4-560B9.4, RPL13AP, MCF2, OR10Q1, RP11-1099M24.7, ZNF454, RP11-798K23.3, TAFA5, RP11-56O18.1, AHI1, NKAIN3, DNAJC17, RP11-588F10.1, CCDC149, HMGB1P46, KANK4,
FRG2, PNLIP, MRPL42P2, RP11-183E9.2, LOXHD1, KLF4P1, FAT4, GCK, RPL36AP41, IL1RAPL1, AC096775.2, KNOP1P5, OR3A4P, RBMS3, GPX7, GCSHP2, MTCO1P51, RAB28P4, VN1R65P, CTC-498M16.3, CELA3A, COL25A1, FREM1, BMERB1, CPA2,
CTD-3035D6.1, NGF, RP11-338I24.1, OR9L1P, NPAS3, KRTAP10-1, GP1BB, DEFB128, AC106883.1, OR8H2, CTD-2008O4.1, FTH1P26, MTCO1P49, COL21A1, CPA1, RP11-139K1.2, C1QTNF4, RP11-416H1.1, LRRC17, RP11-223J6.1, HMGN1P33, RP1-53C18.3, AC009518.2, RP11-306K13.1, OR5BE1P,
IL9RP2, TREML1, PDE3A, ARMCX1, CTD-2119L1.1, MTATP6P18, OR13C8, RP11-40G16.1, CLPS, OR13F1, RP11-113D6.9, MTND6P12, RP11-355I22.8, RP11-87C12.2, FMNL3, EBF1, RP11-476B13.2, RP11-626I20.2, NDUFB9P3, PDS5B, GSTA9P, C8orf89, OR51H2P, AC005176.1, CYP26B1,
CTD-2193P3.1, MTND1P22, RP11-273P3.1, OR7A18P, RPL31P33, OR8K4P, MTCYBP20, RPL30P6, CTRB1, RP11-292K15.2, STARD9, RP11-305A4.5, CTRB2, RP11-458I4.2, SELENOK, IFNWP5, KIF26B, TMEM100, RP3-437C15.2, PCDHB18P, TRMT9B, RP11-23A22.1, RP11-556G22.1, PTMAP6, RP11-383G6.4,
OR1D2, IQCF5, RP11-6J24.3, HMGB1P21, OBSCN, RP5-837I24.5, RP11-102D18.1, LL22NC03-80A10.11, MTERF2, RNASEK-C17orf49, GABPB1, AC009161.1, SRSF10P1, CCR10, CCDC42, AC009237.13, RP11-131K17.1, CTC-260F20.3, OR51B6, HNRNPA1P53, LRRIQ1, CTC-425K20.1, RP11-60E8.3, AKAP12, DUTP3,
DNMT3A, CXCL8, OR5M12P, OR1N2, RP11-362B23.1, MTATP6P20, RP11-89A16.1, RP11-25L5.2, ID3, RP11-810F22.1, SPHKAP, DACT1, DNAJC19P8, MTND5P6, RAMP2, ZNF542P, ZNF135, DCHS1, OR6K5P, ITGA9, RP11-62E14.2, RP11-339A11.1, RP5-1108M17.5, RP11-353J17.3, PLAC9,
GAS7, RP11-691N7.6, RP4-781L3.1, AC007204.3, MRPS36P2, BDP1, BTBD7P2, DAAM1, RP11-249L12.1, MTCO3P35, RP1-249C1.1, RPS14, RP11-345E19.2, DKK2, RCC2P6, TRH, OR10J8P, TPO, MTND2P18, PCDHB3, TAS2R40, KRT18P13, DOK5, NDN, ASIC2,
OR56A7P, RP11-792A8.1, CD244, PCDH17, HIF3A, SULT1C4, PTGER2, LMX1A, OR13D3P, RPS20P32, RPL21, HOXC12, MTND6P15, ADAMTS9, AMY2A, SNX32, GP2, HMGB1P37, RP11-383J24.2, MTND4P33, RP4-576H24.2, MLC1, ADARB2, SUMO2P18, ETF1P3

Transcription factor: ZIM2 (zinc finger imprinted 2)
